Organism: Pseudomonas aeruginosa PAO1
Source: Gene Ontology annotations
Aspect: biological process
Evidence codes: IBA biological aspect of ancestor; IEA electronic annotation; ISS sequence or structural similarity

Genes annotated directly (6):
- PA3211 (ABC transporter permease): involved in, IBA
- PA3212 (ABC transporter ATP-binding protein): involved in, IEA
- PA4454 (hypothetical protein): involved in, IEA
- PA4455 (ABC transporter permease): involved in, IBA
- PA4476 (hypothetical protein): involved in, IBA
- PA5307 (hypothetical protein): involved in, ISS

Further genes annotated to more specific terms (3):
PA2800, PA3239, PA4456

GO term: phospholipid transport
The directed movement of phospholipids into, out of or within a cell, or between cells, by means of some agent such as a transporter or pore. Phospholipids are any lipids containing phosphoric acid as a mono- or diester.
Identifier: GO:0015914
Parent terms: is a lipid transport; is a organophosphate ester transport
Child terms with annotated genes: intermembrane phospholipid transfer (4)
